Organism: Homo sapiens
Source: miEAA, miRPathDB GO Biological process mature

microRNAs (2):
hsa-miR-6732-5p, hsa-miR-6805-5p

microRNA set: regulation of histone ubiquitination
